EVOXINE
Homo sapiens, Probes & Drugs

Targets (6):
- CYP3A4 (cytochrome P450 family 3 subfamily A member 4): biochemical pActivity 4.8
- ALDH1A1 (aldehyde dehydrogenase 1 family member A1): biochemical pActivity 4.6
- HPGD (15-hydroxyprostaglandin dehydrogenase): biochemical pActivity 4.5
- KDM4E (lysine demethylase 4E): biochemical pActivity 4.55
- GAA (alpha glucosidase): biochemical pActivity 4.25
- HSD17B10 (hydroxysteroid 17-beta dehydrogenase 10): biochemical pActivity 4.7
